Organism: Mus musculus
Source: Alliance of Genome Resources curated wild-type expression
Aspect: anatomical structure

Genes expressed here (1):
- Col6a1 (collagen, type VI, alpha 1): (TS22, immunohistochemistry) PMID:17334655

Structure: chest skin
Identifier: EMAPA:37279
Parent terms: part of chest; part of trunk skin; part of thoracic segment skin
